# Sec62/sec63 complex (SEC62-63)

Organism: Drosophila melanogaster
Source: FlyBase gene groups

Members (2):
- Trp1 (Translocation protein 1)
- Sec63 (Secretory 63)

Identifier: FBgg0001920
Parent terms: subgroup of Endoplasmic reticulum sec translocon complex subunits (SEC-T)
